# regulation of proteolysis involved in cellular protein catabolic process

Organism: Homo sapiens
Source: Harmonizome dataset GO Biological Process Annotations
Set type: biological process
Association: gene-biological process associations from curated gene annotations
Measurement: association by literature curation

Any process that modulates the frequency, rate or extent of proteolysis involved in cellular protein catabolic process. (Gene Ontology, GO_1903050)

Genes (266):
AKT1, ANAPC1, ANAPC10, ANAPC11, ANAPC2, ANAPC4, ANAPC5, ANAPC7, APC, ARAF, ATM, ATP5IF1, ATRAID, AURKA, AXIN1, BAG5, BAG6, BBS7, BTRC, BUB1, BUB1B, BUB3, CAV3, CCAR2, CCDC22,
CCNB1, CDC16, CDC20, CDC23, CDC26, CDC27, CDC6, CDK1, CDK5RAP3, CEBPA, CENPE, CENPF, CLU, COMMD1, COP1, CSNK1D, CSNK2A1, CSNK2A2, CTSC, CUL1, CUL3, DAB2, DAB2IP, DDRGK1, DISC1,
DLGAP5, DNAAF4, DTHD1, DVL1, EGF, ESPL1, FBXO22, FBXO5, FBXW7, FHIT, FZR1, GABARAPL2, GBA1, GCLC, GIPC1, GLMN, GNA12, GPX1, GSK3B, HERPUD1, HFE, HSP90AB1, HSPBP1, IL33, KCNE2,
KEAP1, KLHL22, LRRK2, MAD1L1, MAD2L1, MAD2L2, MDM2, N4BP1, NEK6, NELL1, NKD2, NSMCE2, NUB1, OPHN1, OSBPL7, PARK7, PBK, PDCL3, PIAS1, PINK1, PKD1, PLK1, PLK2, PLK3, PML,
PRICKLE1, PRKACA, PRKCG, PRKN, PSEN1, PSMA1, PSMA2, PSMA3, PSMA4, PSMA5, PSMA6, PSMA7, PSMA8, PSMB1, PSMB10, PSMB11, PSMB2, PSMB3, PSMB4, PSMB5, PSMB6, PSMB7, PSMB8, PSMB9, PSMC1,
PSMC2, PSMC3, PSMC4, PSMC5, PSMC6, PSMD1, PSMD10, PSMD11, PSMD12, PSMD13, PSMD14, PSMD2, PSMD3, PSMD4, PSMD5, PSMD6, PSMD7, PSMD8, PSMD9, PSME1, PSME2, PSME3, PSME4, PSMF1, PSMG2,
PTEN, PTK2, PTK2B, RACK1, RAD23A, RAD23B, RB1, RCHY1, RHBDF1, RNF139, RNF180, RPS27A, SENP1, SHH, SIRT2, SKP1, SMAD7, SMC5, SMURF1, SOCS4, SOCS5, STIL, STUB1, SUFU, SUMO1,
SUMO2, SUMO3, SVIP, TAF1, TAF9, TEX14, TLK2, TMF1, TPR, TRIB1, TRIB2, TRIB3, TRIM39, TRIM67, TTK, UBA52, UBB, UBC, UBE2C, UBE2D1, UBE2E1, UBE2K, UBE2V2, UBE3A, UBQLN4,
UBXN1, UCHL5, UFL1, USP1, USP10, USP11, USP13, USP14, USP15, USP16, USP17L10, USP17L11, USP17L12, USP17L13, USP17L17, USP17L18, USP17L19, USP17L2, USP17L20, USP17L21, USP17L22, USP17L5, USP18, USP19, USP2,
USP20, USP21, USP22, USP24, USP25, USP26, USP28, USP29, USP3, USP30, USP31, USP32, USP33, USP34, USP35, USP36, USP37, USP38, USP4, USP40, USP42, USP43, USP44, USP45, USP47,
USP48, USP49, USP5, USP51, USP6, USP7, USP8, USP9X, USP9Y, VCP, WAC, WNT1, WNT10B, XBP1, ZFAND2A, ZNF207

Link: http://amigo.geneontology.org/amigo/term/GO:1903050
